Organism: Xenopus laevis
Source: Gene Ontology annotations
Aspect: molecular function
Evidence codes: IEA electronic annotation

Genes annotated directly (2):
- ddah1.L (dimethylarginine dimethylaminohydrolase 1 L homeolog): enables, IEA
- ddah2.L (DDAH family member 2, ADMA-independent L homeolog): enables, IEA

GO term: dimethylargininase activity
Catalysis of the reaction: N(G),N(G)-dimethyl-L-arginine + H2O = dimethylamine + L-citrulline.
Identifier: GO:0016403
Parent terms: is a hydrolase activity, acting on carbon-nitrogen (but not peptide) bonds, in linear amidines
